Organism: Mus musculus
Source: miEAA, GO Annotations indirect mature

microRNAs (42):
mmu-miR-124-3p, mmu-miR-1264-3p, mmu-miR-129-5p, mmu-miR-139-5p, mmu-miR-145a-5p, mmu-miR-155-5p, mmu-miR-17-5p, mmu-miR-181a-5p, mmu-miR-181c-3p, mmu-miR-1897-5p, mmu-miR-1983, mmu-miR-19a-3p, mmu-miR-19b-3p, mmu-miR-210-3p, mmu-miR-24-3p, mmu-miR-27a-3p, mmu-miR-27a-5p, mmu-miR-28b, mmu-miR-28c, mmu-miR-297b-3p, mmu-miR-3057-5p, mmu-miR-3060-3p, mmu-miR-30e-5p, mmu-miR-340-5p, mmu-miR-344d-3p,
mmu-miR-344e-3p, mmu-miR-34b-5p, mmu-miR-362-5p, mmu-miR-376c-3p, mmu-miR-410-3p, mmu-miR-412-3p, mmu-miR-425-5p, mmu-miR-466a-3p, mmu-miR-466d-3p, mmu-miR-466e-3p, mmu-miR-466f-3p, mmu-miR-467g, mmu-miR-486a-5p, mmu-miR-5130, mmu-miR-669n, mmu-miR-694, mmu-miR-703

microRNA set: regulation of gluconeogenesis (GO:0006111)
